Organism: Homo sapiens
Source: Harmonizome dataset DISEASES Text-mining Gene-Disease Association Evidence Scores
Set type: disease
Association: gene-disease associations from automated text-mining of biomedical literature
Measurement: association by text-mining

Genes (17):
ENGASE CTSL UBA52 TRPV6 CDIPT CALCR PI3 TES CTRL SDHB CMA1 TNFSF11 SMUG1 CSN1S1 MBP ACP3 SERPINA4

Set: sparganosis
A parasitic helminthiasis infectious disease that involves parasitic infection by the genus Spirometra. A painful nodule develops after the plerocercoid larvae migrate to the brain causing cerebral sparganosis. Subcutaneous tissue, breast, orbit, urinary tract, pleural cavity, lungs, abdominal viscera and inner ear can be infected. (Human Disease Ontology, DOID_10080)
